# Adult Fibrosarcoma

Organism: Homo sapiens
Source: DisGeNET, all sources
Class: Neoplastic Process

Score 0.1 to 0.3 (8):
- FN1 (fibronectin 1)
- MMP2 (matrix metallopeptidase 2)
- MMP9 (matrix metallopeptidase 9)
- MMP14 (matrix metallopeptidase 14)
- PLG (plasminogen)
- TNF (tumor necrosis factor)
- TP53 (tumor protein p53)
- CDC123 (cell division cycle 123)

Score below 0.1, mostly text-mined (379):
VEGFA HIF1A EGR1 SERPINB2 PLAT GPI SERPINE1 TIMP2 ANPEP CD44 EWSR1 F3 FGF2 IDH1 TGFB1 CCND1 BRAF CDKN2A COL1A1 CTNNB1 GFAP GLB1 HSPG2 IL2 JAK1
LPA MMP1 MMP3 PLAU MAPK1 RAF1 SDC2 STAT1 TFPI2 HEATR3 ANG ANXA5 CASP3 CSF2 DDIT3 DLD E2F1 EGFR EPHB2 ERBB2 FLT1 GJA1 NR3C1 HCCS HGF
HPRT1 HSPA5 HSP90AA1 TNC IFNG IL6 CXCL8 IL17A PDX1 MDM2 MET NRAS PDGFB ABCB1 PIK3CA PIK3CB PIK3CD PIK3CG MAPK8 MAP2K1 MAP2K7 PTX3 RAC1 CXCL11 SOX2
TEK TIMP1 TNFRSF1B TP53BP1 TNFSF10 PROM1 RALBP1 ZHX2 SETD2 ANGPT4 ACTB PARP1 AGER JAG1 AKT1 ALDH1A1 AKR1B1 AMFR ANXA3 APRT ARF6 STS ATF4 ATM BCL2
BGLAP BGN PRDM1 VPS51 CAD CASP2 CASP8 CD36 CD40 ADGRE5 CDKN1A CLU ABCC2 COL1A2 CPE CRK MAPK14 CSF1R CST3 CTAG1B CCN2 CUX1 ACE DECR1 DPYD
DPYS ELK1 EPHA3 EPHB4 ETV4 FBLN1 FGF1 FLI1 MLANA FLNA FOS FOSB FUS GCG GDF10 GLO1 GPX4 GSK3B HCLS1 HDAC1 HK1 HLA-C HRAS HSPA1A HSPA1B
HSPA4 HSPB1 HSPB2 HSPD1 ICAM1 IFNB1 IGF1 IGF1R IGF2 IL1A IL1B IL2RB IL10 IL15 ITGA2 ITGA5 ITGAM ITGB3 JBS JUN JUNB JUND KDR KIF5B LAG3
LDLR LIMK2 LRP6 SMAD2 MDM4 MAP3K1 MAP3K5 MFAP1 MKI67 MMP13 MSH2 MTAP MTF1 MYC NEUROD1 NFKB1 NGF NME2 NTRK3 ROR1 PAEP PRDX1 PAK1 PAM PC
PDGFRB PGF PIN1 POU5F1 PRKCA PRKCB PSAP PTEN PTGS2 PTK2 PTK7 PVR PXN RAC2 RAD17 RAD51 RAD51B RELA RET RNU2-1 ROS1 RRAS RRM2 CCL2 CCL5
SDC1 SMARCB1 SMPD1 SNRPE SP1 STAT2 STK3 SYN1 SYT1 TAT TAFAZZIN TBX5 TBX3 TCF3 TERF2 TERT TGFB2 THBS1 NR2E1 TNFRSF1A TOP1 TPT1 TRAF2 TXN TYK2
UCN UQCRFS1 VEGFC TRPV1 VTN XPA CNBP AIMP2 HMGA2 COLQ KHSRP TP63 RNMT RIPK1 FADD CREG1 GGH CDK5R1 ARHGEF7 HSPB3 ANGPTL1 CLDN2 LPAR2 CER1 GRAP2
ABCG2 CHST3 ADAMTS1 TBPL1 CXCL14 AKAP12 TCL1B HDAC9 PCLAF MAFB TNFSF15 ARL4C NAMPT RBM5 SPRY2 AKR1A1 IRF9 MCRS1 AHSA1 PDLIM5 CD226 EBP POLD3 PTGES3 NES
HPSE TMED10 RIPK3 SOX21 PSIP1 INSL6 CILK1 KLRK1 TBC1D9 FBXW11 MAU2 KCNH4 C3CER1 TTLL1 RNF19A POLDIP2 SIGLEC7 PYCARD CD274 ADGRE2 MINK1 ASCC1 GAL HSPA14 GP6
REV1 WWOX MAP3K20 PGPEP1 LAMTOR1 RIF1 MNS1 MEG3 LRIF1 SLC12A9 PDXP LPAR5 MIB1 ZNF398 WFDC1 RHBDF1 MMP25 GORASP1 SMYD3 WNK1 RHBDF2 SLTM ALPK1 SPZ1 CREB3L1
SLC39A13 PRRT2 TNFRSF13C KCNH8 SLCO6A1 NCOA7 TTL SLFN5 DDX53 GLIS3 MLKL CTAG1A TMED10P1 TRIM59 RSPO2 ZFP57 GSTK1 RTL1 MIR155 MIR197 MIR409 POU5F1P3 POU5F1P4 POTEF KTWS
H3P41 KLRC4-KLRK1 H3P17 H3P40

UMLS: C0278595
